PMC6938365-pone.0226733.s018.txt--NANOG NANOG
Homo sapiens, Enrichr library Rummagene transcription factors

Study: PMC6938365
Set type: gene sets mined from supplementary tables of open-access papers
Resource: https://rummagene.com/

Genes (51):
AKAP7, ANO3, ARSB, B3GALT5, B3GAT2, CADPS2, CCDC85C, CD302, CDC42EP3, CDC42EP4, CDH12, CDH13, CDH8, COL25A1, DEPTOR, DOCK9, ENOX2, EPHA5, FAM124A, FAM43A, FAT1, GPC3, HPCA, KIF26B, LINGO2,
LMO7, LRIG1, MAP2K6, MB21D2, MPPED2, MTHFD1L, MTUS2, MYCN, NEGR1, NELL1, NTM, NTNG1, PCCA, PIP5K1B, PKP2, PLPP3, PTPRD, RAP1GAP2, RCN1, SLC2A13, SLC35F4, SLC4A4, SMYD2, SYNPR, TMEM14A,
TUT1
